Organism: Homo sapiens
Source: miEAA, miRPathDB GO Biological process mature

microRNAs (13):
- hsa-miR-130a-3p
- hsa-miR-130b-3p
- hsa-miR-146a-5p
- hsa-miR-200b-3p
- hsa-miR-200c-3p
- hsa-miR-296-5p
- hsa-miR-301a-3p
- hsa-miR-301b-3p
- hsa-miR-3666
- hsa-miR-4295
- hsa-miR-452-5p
- hsa-miR-454-3p
- hsa-miR-653-5p

microRNA set: TRIF-dependent toll-like receptor signaling pathway
